CCND2-AS1
Homo sapiens, Enrichr library lncHUB lncRNA Co-Expression

Set type: genes whose expression correlates most with the named gene across public RNA-seq samples
Resource: https://amp.pharm.mssm.edu/lnchub/

Genes (100):
PCDHGA2, PCDHGB7, POU6F1, RIC3, DNER, PCDHGA7, PCDHGA3, CTNND2, DSCAML1, SALL2, RAB41, ICA1L, PCDHGB1, RND2, DPP6, FAM168A, CACNG7, FYN, PCDHGC4, NLGN2, THRA, NRXN2, IL1RAPL1, KCNA6, PCDHGC5,
KIAA0408, ZNF711, PCDHGC3, GPR162, CDH20, PCDHGA4, ASIC1, MTCL3, NAP1L3, PCDHGA6, CASTOR3P, PCDHGA10, PHYHIPL, GRIA3, MTSS2, ZBTB47, DSCAM, MAP2, SMIM45, SHISA7, PCDHGA5, RUFY3, PNMA1, LRRTM3, PCDHGB6,
LRRC4C, CLASP2, LHFPL4, FRMPD3, CRMP1, AMER2, GPR173, ADAM22, OLIG2, ADGRB3, PCDHGA12, GNAO1, PCDHGA9, PURG, OLIG1, RFTN2, DNAJC18, PCDHGA1, GPM6A, GRID1, ZNF853, PCDHGB5, SCD5, PCDHGA11, PCDHGA8,
GALNT13, ASTN1, PCDHGB2, FMN2, CADM2, NTRK3, TRIM9, PCDHGB3, DCLK2, PEA15, GRIA4, NCAM1, SYT11, APC2, FXYD6, PIANP, GRIK4, FAM181B, SOX8, BBS2, B3GAT1, NLGN3, PWWP3A, PCDHGB4, CLIP3
